Organism: Mus musculus
Source: miEAA, miRPathDB GO Molecular function mature

microRNAs (9):
- mmu-miR-1949
- mmu-miR-1904
- mmu-miR-201-5p
- mmu-miR-544-3p
- mmu-miR-1960
- mmu-miR-125b-2-3p
- mmu-miR-148b-3p
- mmu-miR-152-3p
- mmu-miR-148a-3p

microRNA set: cell adhesion molecule binding
